Organism: Homo sapiens
Source: GenCC gene-disease validity submissions

Genes (1):
- CTNNB1 (catenin beta 1): strong (autosomal dominant, Ambry Genetics); strong (autosomal dominant, Illumina) PMID:23033978 PMID:24614104; strong (autosomal dominant, Labcorp Genetics (formerly Invitae)) PMID:23033978 PMID:24614104; supportive (unknown, Orphanet) PMID:24614104; 1 more

Disease: severe intellectual disability-progressive spastic diplegia syndrome
Identifier: MONDO:0014035
